Organism: Homo sapiens
Source: miEAA, NPInter mature

microRNAs (2):
hsa-miR-328-3p, hsa-miR-7-2-3p

microRNA set: NONHSAG017721
